# Double eyebrow

Organism: Homo sapiens
Source: Human Phenotype Ontology gene annotations

This may present as a partial or complete duplication of the eyebrows.

Genes with this phenotype in their diseases (1):
- DOCK7 (dedicator of cytokinesis 7): developmental and epileptic encephalopathy, 23 (OMIM:615859, 1/3)

Identifier: HP:0010730
Synonyms: Duplication of eyebrow
Parent terms: is a Abnormal eyebrow morphology
